Organism: Macaca mulatta
Source: Gene Ontology annotations
Aspect: biological process
Evidence codes: IBA biological aspect of ancestor; IEA electronic annotation

Genes annotated directly (2):
- BTBD3 (BTB domain containing 3): involved in, IBA
- KIF14 (kinesin family member 14): involved in, IBA; IEA

Genes annotated directly: involved in, IEA (22):
- CCDC85C (coiled-coil domain containing 85C)
- CNTNAP2 (contactin associated protein 2)
- FAT4 (FAT atypical cadherin 4)
- FOXP2 (forkhead box P2)
- KIF26A (kinesin family member 26A)
- MCPH1 (microcephalin 1)
- MDK (midkine)
- NARS1 (asparaginyl-tRNA synthetase 1)
- NCAPG2 (non-SMC condensin II complex subunit G2)
- NDE1 (nudE neurodevelopment protein 1)
- NTRK2 (neurotrophic receptor tyrosine kinase 2)
- PAFAH1B1 (platelet activating factor acetylhydrolase 1b regulatory subunit 1)
- PALS1 (protein associated with LIN7 1, MAGUK p55 family member)
- PAX6 (paired box 6)
- PHACTR1 (phosphatase and actin regulator 1)
- PLCB1 (phospholipase C beta 1)
- SMC2 (structural maintenance of chromosomes 2)
- SMC4 (structural maintenance of chromosomes 4)
- TBR1 (T-box brain transcription factor 1)
- TRAPPC9 (trafficking protein particle complex subunit 9)
- TUBA4A (tubulin alpha 4a)
- WDR62 (WD repeat domain 62)

Further genes annotated to more specific terms (18):
- GSK3B (glycogen synthase kinase 3 beta)
- ADAT2 (adenosine deaminase tRNA specific 2)
- NDEL1 (nudE neurodevelopment protein 1 like 1)
- LAMB1 (laminin subunit beta 1)
- ROBO1 (roundabout guidance receptor 1)
- EFHC1 (EF-hand domain containing 1)
- RELN (reelin)
- RTN4 (reticulon 4)
- DIXDC1 (DIX domain containing 1)
- ADGRG1 (adhesion G protein-coupled receptor G1)
- ZMIZ1 (zinc finger MIZ-type containing 1)
- HTR6 (5-hydroxytryptamine receptor 6)
- CDK5R1 (cyclin dependent kinase 5 regulatory subunit 1)
- DAB2IP (DAB2 interacting protein)
- SRGAP2 (SLIT-ROBO Rho GTPase activating protein 2)
- SUN2 (Sad1 and UNC84 domain containing 2)
- SLIT2 (slit guidance ligand 2)
- SUN1 (Sad1 and UNC84 domain containing 1)

GO term: cerebral cortex development
The progression of the cerebral cortex over time from its initial formation until its mature state. The cerebral cortex is the outer layered region of the telencephalon.
Identifier: GO:0021987
Parent terms: is a animal gross anatomical part developmental process; part of pallium development
Child terms with annotated genes: cerebral cortex cell migration (17); superior temporal gyrus development (2)
